Organism: Homo sapiens
Source: DSigDB
Evidence: approved drug, ChEMBL activity

Targets (5):
- ATXN2 (ataxin 2): Potency 28183.8 nM
- CYP3A4 (cytochrome P450 family 3 subfamily A member 4): Potency 10000.0 nM
- IDH1 (isocitrate dehydrogenase (NADP(+)) 1): Potency 7307.8 nM
- KCNH2 (potassium voltage-gated channel subfamily H member 2): Potency 10000.0 nM
- TP53 (tumor protein p53): Potency 25118.9 nM; Potency 12589.3 nM

Compound: Sertraline hydrochloride
